Mdn1
Mus musculus, miEAA, miRTarBase mature

microRNAs (2):
- mmu-miR-26a-5p
- mmu-miR-324-3p
